Organism: Escherichia coli K-12
Source: Gene Ontology annotations
Aspect: biological process
Evidence codes: IBA biological aspect of ancestor; IDA direct assay; IEA electronic annotation; IMP mutant phenotype

Genes annotated directly (1):
- aqpZ: involved in, IMP PMID:10400575; IDA PMID:10518952; IDA PMID:14691544; IMP PMID:16385074; 2 more

Shown not to apply (1):
- glpF (glycerol facilitator): involved in, IDA PMID:8584435

GO term: water transport
The directed movement of water (H2O) into, out of or within a cell, or between cells, by means of some agent such as a transporter or pore.
Identifier: GO:0006833
Parent terms: is a fluid transport
